# platelet-type bleeding disorder 8

Organism: Xenopus laevis
Source: Alliance of Genome Resources disease annotations
Evidence codes: IEA electronic annotation

A blood platelet disease characterized by mild to moderate mucocutaneous bleeding and absence of adenosine phosphate induced platelet aggregation that has material basis in homozygous or compound heterozygous mutation in the P2RY12 gene on chromosome 3q.

Associated genes (2):
- p2ry12.L (purinergic receptor P2Y, G-protein coupled, 12 L homeolog): implicated via orthology, IEA based on P2RY12 (Hsa)
- p2ry12.S (purinergic receptor P2Y, G-protein coupled, 12 S homeolog): implicated via orthology, IEA based on P2RY12 (Hsa)

Identifier: DOID:0060692
Synonyms: ADP platelet receptor P2Y12 defect; BDPLT8; bleeding disorder due to P2RY12 defect; bleeding disorder, P2RY12; bleeding disorder, P2RY12-related; IMPAIRED ADP-INDUCED PLATELET AGGREGATION
Parent terms: is a autosomal recessive disease; is a blood platelet disease; is a Inherited Blood Coagulation Disease; is a Hemorrhage
